# Pericytes, Skeletal muscle

Organism: Mus musculus
Source: singleCellBase
Tissue: Skeletal muscle

Markers, PMID 31809738 (5):
Mcam Cspg4 Pdgfrb Kcnj8 Rgs5

Markers, PMID 33037211 (2):
Mmrn1, Rein

Papers: Hic1 defines quiescent mesenchymal progenitor subpopulations with distinct functions and fates in skeletal muscle regeneration | Single-nucleus RNA-seq and FISH identify coordinated transcriptional activity in mammalian myofibers
